Organism: Canis lupus familiaris
Source: Gene Ontology annotations
Aspect: biological process
Evidence codes: IBA biological aspect of ancestor; IEA electronic annotation; IMP mutant phenotype

Genes annotated directly (4):
- AMTN (amelotin): involved in, IEA; IBA
- EDA (ectodysplasin A): involved in, IBA; IEA
- FOXI3 (forkhead box I3): involved in, IMP PMID:28710361
- ODAM (odontogenic, ameloblast associated): involved in, IBA; IEA

Genes annotated directly: involved in, IEA (4):
AMBN, HDAC1, MSX1, WNT6

Further genes annotated to more specific terms (14):
ITGB6, ASCL5, SLC24A4, FAM20A, DSPP, AMELX, FAM20C, KLK4, SERPINE1, ENAM, MMP20, CFTR, RELT, LOC119868741

GO term: odontogenesis of dentin-containing tooth
The process whose specific outcome is the progression of a dentin-containing tooth over time, from its formation to the mature structure. A dentin-containing tooth is a hard, bony organ borne on the jaw or other bone of a vertebrate, and is composed mainly of dentin, a dense calcified substance, covered by a layer of enamel.
Identifier: GO:0042475
Synonyms: odontogenesis of dentine-containing teeth; odontogenesis of dentine-containing tooth
Parent terms: is a odontogenesis
Child terms with annotated genes: amelogenesis (12); dentinogenesis (2)
